Organism: Homo sapiens
Source: ChEA3 tissue library, lung
Content: genes co-expressed with the factor in samples of this tissue

Co-expressed genes (300):
DHX9, ILF3, SRSF1, LMNB1, BAZ1B, NUP153, CDH24, TOPBP1, TUBB2B, MSX2, HNRNPA1, COL2A1, SEPHS1, PPP4R3A, CENPF, SYNCRIP, DTL, IPO9, TAF5L, AHCTF1, MTA2, FUBP1, PARP1, URB2, NUP160,
NEMP1, TMPO, MEX3C, UTS2R, DHX15, SMC1A, RBM12, PLK4, NUP205, SUPT16H, ZBED4, NUF2, TPR, CBX2, RPRD1A, HNRNPL, CDC25A, TFAP2B, SMARCD1, CCAR2, FAM168B, NUP133, BUB1B, SSRP1, ZBTB5,
DCAF12L1, ASPM, SMC4, XPO1, ZBTB39, JADE3, NONO, TRA2B, RBM27, FANCI, ZFP91, ADGRB2, MIER3, TIMELESS, LPGAT1, CCNJ, ASXL1, CKAP5, PRC1, NSD2, SMC2, GTF3C4, RRM1, RCC2, NUP188,
PPP4R2, HNRNPU, ELP1, CDC7, SPAG5, TXLNG, CHD8, KIF11, DDX3X, YOD1, MCM4, CAMSAP1, FAM169A, ICE1, DNA2, CBX1, HELT, CNOT1, TICRR, RRP1B, IPO7, ZWINT, KRT28, DDX21, PANK3,
DLX5, AMH, MTMR4, INTS7, PTBP1, LIN9, ARHGAP11A, NUP98, SPINDOC, DUSP9, VCX, NDC1, NUSAP1, B4GALNT4, ETF1, HSPA9, FEN1, CHAF1A, EIF3A, NUP50, FAN1, KIF15, PATL1, C1QL4, FOXK2,
NCAPG, HMX1, GCN1, SET, TTK, HOXD13, HNRNPA0, SOCS4, POLR2B, CBS, HIRA, FBXO5, EPRS1, FOXD4L1, KDM1A, ENTR1, MED14, LARP1, MCM7, NUFIP2, IPO5, RAC3, TFAM, DDX46, XRCC5,
MACROH2A2, FAM199X, INTS2, HEATR1, KHDRBS1, NOLC1, POU2AF3, SNRNP200, STK35, DHX40, YWHAG, TUBB, UBE3C, SRRT, CDK2, DARS2, LMNB2, CDCA5, TASOR2, MKI67, USP1, TCF3, CAPRIN1, RUMY3, CERS6,
NUCLEOLIN, XPO4, RLIM, RACGAP1, KPNA2, CHD1, PTPN11, XPO7, CPSF7, UBTF, ESPL1, B4GALNT1, FBXO41, MAPK6, SMPD4, TCF20, ATAD2, DONSON, GINS1, EZH2, HNRNPR, KCTD3, NUP58, RPL6, PPP1CC,
AC009336.19, HNRNPA3, PRPF8, MSH2, DESI2, TRIM28, DEK, SIRT1, TET3, CENPE, ZNF142, NKRF, TPX2, MEX3A, IARS1, INCENP, RBM15B, MSH6, CEBPZ, CAMSAP2, BCLAF1, RAD21, RTL6, TOP2B, KLHL23,
SUZ12, HSPD1, FOXM1, TCERG1, SUCO, NOP9, MCM2, MYEF2, HASPIN, ANP32A, ANAPC1, TMEM201, SMG7, XPO5, NCOA5, LRRC59, MASTL, SERBP1, MTA1, TP53BP2, SEPTIN14P12, CBX5, DHX33, WDHD1, BLTP2,
TGS1, RP11-381E24.1, U2SURP, HTATSF1, RAD23B, TARS1, HIC2, SLC7A1, FH, ANP32E, GTSE1, RABL6, CDC42EP4, KIF23, KNTC1, RPLP0, PHKA1, XPOT, MARCKSL1, DDX23, EIF4B, CCT2, FAM168A, EIF4H, SMIM13,
MFHAS1, PAXBP1, RTTN, EXO1, KLHL15, GXYLT1, KPNB1, PAICS, TOP2A, UBQLN1, RUMY4, TRRAP, CHD4, NCAPH, TATDN2, RFWD3, CDK8, PRRC2A, PITX2, CS, UBQLN4, MTOR, HUWE1, CCNE1, EEF1G

Transcription factor: ADNP2 (ADNP homeobox 2)
